microRNA set: NONHSAG041520
Species: Homo sapiens
Database: miEAA, NPInter mature

microRNAs (2):
hsa-miR-501-3p, hsa-miR-502-5p
